Organism: Caenorhabditis elegans
Source: TargetScan Worm 6.2
Method: predicted from conserved seed matches in 3' UTRs; 8mer sites are usually the strongest, then 7mer-m8 and 7mer-A1

Predicted targets with a conserved site (417):
H10E21.5, erl-1, cpi-2, F56C9.3, T16G1.2, panl-3, vps-51, Neprilysin, ech-4, phosphatase, F07C6.4, snr-2, dad-1, pas-4, rfip-1, rpt-3, figl-1, ptr-2, K10D3.4, helicase, ced-9, nlp-67, dnj-14, W04G3.5, pup-2,
ehbp-1, rab-7, C53B7.3, lgg-3, gnrr-4, W03C9.6, lsm-4, eya-1, W01B6.3, sid-3, ZK829.9, pbs-2, dyn-1, K02A2.5, unc-57, F13B6.1, K02D10.4, dock-11, nhr-45, pqn-20, C52D10.1, F09E10.6, egl-10, ari-1.1, K07C5.13,
ostb-1, npr-5, nssp-60, ZC317.7, asd-2, F54B3.1, txt-17, daf-37, ajm-1, rpl-6, imp-2, noca-1, mtm-3, lep-5, M03F4.6, mut-15, npp-19, F26A10.2, T24C4.5, nop-1, ZK632.9, hbl-1, nspg-13, rpl-8, C09H10.5,
snx-14, ZK622.4, lin-14, wdr-62, F49C12.12, fkh-9, pak-1, nlt-1, F28B3.6, C15C8.7, myrf-2, aps-2, unc-96, mboa-2, pap-1, spd-5, ZK632.4, prp-8, hel-1, cdc-42, ric-7, T07E3.4, lmn-1, ain-1, W01C8.5,
daf-2, pas-1, C31H1.1, rmd-5, dyf-5, erm-1, ccr-4, F32B5.7, 6-phosphofructo-2-kinase, aak-1, lev-8, mct-3, ttn-1, nhr-31, ssb-1, ceh-27, lbp-9, pdhk-2, tnt-2, let-60, acc-3, E01G6.2, cuc-1, eat-6, nssp-18,
crb-3, Y42H9AR.1, Y19D10B.4, pole-4, nhr-25, twk-48, nuo-5, gpx-3, ttbk-8.1, gck-2, flp-19, zen-4, hpk-1, Glutaredoxin, cmd-1, Y41D4A.4, nhr-112, EGAP5.1, pqn-63, unc-14, ifet-1, rpl-27A, F53C11.4, hgrs-1, M163.1,
prcc-1, snt-7, vha-15, hpo-12, Y1A5A.1, rpn-10, puf-7, egl-19, vacl-14, erp72, chaf-1, sacm-1L, cpar-1, C25E10.12, AH9.6, C14C11.2, T28D6.5, mdf-2, dmd-9, hach-1, scpl-1, K08E7.6, T20G5.9, atrn-1, daf-12,
vps-32.1, gls-1, famk-1, soem-1, acs-13, lin-42, sto-1, spia-1, mig-15, unc-73, cyk-1, K07F5.12, C50F4.8, C14H10.2, ztf-6, R11A5.6, alh-1, rig-5, adt-2, zip-9, C37A2.8, vha-7, nars-2, K09F6.9, epc-1,
smoc-1, ragc-1, cya-1, let-607, drn-1, transpeptidase, acd-2, mig-39, scd-1, frpr-1, ugt-57, T28F4.1, npr-12, spin-3, rpn-9, unc-3, vha-2, sem-2, pugs-6, blmp-1, spe-15, T28B11.1, trcs-2, inx-10, olrn-1,
stip-1, mbf-1, dab-1, cct-1, gtbp-1, rab-6.1, egl-13, F33D4.6, K05C4.7, nlp-119, lsm-8, vit-4, ndab-2, svop-1, W05B10.4, acdh-11, K03B8.6, R06F6.8, tif-1A, sca-1, seld-1, frm-3, T21B6.3, F45F2.11, cah-2,
T20D3.11, egrh-1, mtch-1, npr-4, san-1, fdx-2, F17E5.2, pnk-4, cpna-3, zipt-13, ddi-1, gdi-1, Y15E3A.5, sco-1, pccb-1, mom-4, rad-51, anmt-2, M01H9.2, atp-2, fut-8, ech-1.2, eps-8, C48B6.10, ZK829.7,
myrf-1, orc-2, depd-5, larp-1, F09G2.8, rbx-1, hrpr-1, vgln-1, pde-4, T04B8.5, let-711, idpp-4, F35H8.2, copb-2, pgph-3, cul-5, prmn-1, tpa-1, R04F11.2, rmd-2, trap-4, ceh-32, ets-4, cbp-1, gex-5,
T14A8.2, lev-11, npp-18, npr-28, C50B8.6, cox-6B, F46F2.5, rpl-36A, Y32F6A.4, bub-1, ptp-3, ensa-1, hosl-1, che-7, T19D12.6, R02D5.1, amt-3, cap-2, letm-1, elo-3, C50H2.13, par-3, spn-4, hmgr-1, F11A5.9,
C17H11.1, nuo-1, K05B2.2, lgx-1, rpn-12, fhod-1, chch-3, tiar-1, pnk-1, tkr-2, pqn-74, egl-9, unc-32, nhr-220, F55A11.6, pcca-1, hpo-8, F46H5.3, vab-19, sucg-1, atp-1, cpr-9, F21F3.7, C18B2.5, cdh-4,
tag-89, npr-16, ints-2, art-1, pak-2, ZK809.8, K10H10.4, unc-44, nxf-1, mmaa-1, C36B7.5, dbd-2, gpa-16, doxa-1, ttbk-8.2, atg-18, lpd-9, ahcy-1, ekl-4, T24C4.9, wnk-1, ttr-28, clh-3, etfb-1, act-4,
F35G2.1, tag-343, aagr-3, hda-1, idh-1, F46C8.3, B0416.3, crml-1, saps-1, efn-2, atf-7, F19C6.2, dpy-28, ubc-18, gck-1, H32C10.1, srsy-2, C03D6.1, ncs-4, pbs-5, egg-3, cpt-4, cdk-1, apl-1, F26F12.3,
GTP-binding, glh-1, F40H3.1, imph-1, atp-4, R10E12.2, ZK1290.14, mfsd-13.1, pst-1, phka-1, esterase, ugt-44, W04C9.2, ufm-1, nepr-1, F13H10.3, ncl-1

microRNA family (representative): cel-miR-4809
